Organism: Homo sapiens
Source: Harmonizome dataset DISEASES Text-mining Gene-Disease Association Evidence Scores
Set type: disease
Association: gene-disease associations from automated text-mining of biomedical literature
Measurement: association by text-mining

Genes (59):
EWSR1 CD68 CD34 FUS MAPK8IP3 CREB1 FOXO4 NAA11 PIK3C2G CD163 CALD1 NAB2 HBA1 S100A9 HBA2 ATF1 CREB3L3 LYZ HAVCR1 PRKCB CREB3L4 MITF KRT5 MIB1 PRKCD
TRAPPC6B TLE1 NTRK3 MYOG ETV6 MYOD1 SPAG9 STAT6 KRT17 APOD ACP3 ENO2 CALB2 MAP3K5 CLEC2A FEN1 BCL3 TP53 CSF1 PGM1 FSCN3 FGF23 PDGFB PENK PLIN2
FLT4 ANOS1 FSCN2 AMD1 F8 TFE3 SOX10 GADD45A AR

Gene set: fibrous histiocytoma
